PMC8789288-elife-73137-supp3.xlsx-Gene List Comparisons Top 100-IFNg - IRF1 - ISG Screen Shared IRF1
Homo sapiens, Enrichr library Rummagene transcription factors

Study: PMC8789288
Set type: gene sets mined from supplementary tables of open-access papers
Resource: https://rummagene.com/

Genes (63):
- ACSL5 (acyl-CoA synthetase long chain family member 5)
- APOL1 (apolipoprotein L1)
- APOL2 (apolipoprotein L2)
- APOL3 (apolipoprotein L3)
- APOL4 (apolipoprotein L4)
- APOL6 (apolipoprotein L6)
- BATF2 (basic leucine zipper ATF-like transcription factor 2)
- BST2 (bone marrow stromal cell antigen 2)
- CD38 (CD38 molecule)
- CD74 (CD74 molecule)
- CEACAM1 (CEA cell adhesion molecule 1)
- CEACAM5 (CEA cell adhesion molecule 5)
- CEACAM6 (CEA cell adhesion molecule 6)
- CEACAM7 (CEA cell adhesion molecule 7)
- DDX60 (DExD/H-box helicase 60)
- FLT3LG (fms related receptor tyrosine kinase 3 ligand)
- GBP1 (guanylate binding protein 1)
- GBP2 (guanylate binding protein 2)
- GBP3 (guanylate binding protein 3)
- IDO1 (indoleamine 2,3-dioxygenase 1)
- IFI27 (interferon alpha inducible protein 27)
- IFI27L1 (interferon alpha inducible protein 27 like 1)
- IFI27L2 (interferon alpha inducible protein 27 like 2)
- IFI35 (interferon induced protein 35)
- IFI44 (interferon induced protein 44)
- IFIH1 (interferon induced with helicase C domain 1)
- IFIT1 (interferon induced protein with tetratricopeptide repeats 1)
- IFIT1B (interferon induced protein with tetratricopeptide repeats 1B)
- IFIT2 (interferon induced protein with tetratricopeptide repeats 2)
- IFIT3 (interferon induced protein with tetratricopeptide repeats 3)
- IFITM2 (interferon induced transmembrane protein 2)
- IFITM3 (interferon induced transmembrane protein 3)
- IL15RA (interleukin 15 receptor subunit alpha)
- IRF1 (interferon regulatory factor 1)
- IRF9 (interferon regulatory factor 9)
- ISG15 (ISG15 ubiquitin like modifier)
- ISG20 (interferon stimulated exonuclease gene 20)
- LAMP3 (lysosome associated membrane protein 3)
- MNDA (myeloid cell nuclear differentiation antigen)
- MX1 (MX dynamin like GTPase 1)
- MX2 (MX dynamin like GTPase 2)
- OAS2 (2'-5'-oligoadenylate synthetase 2)
- PARP9 (poly(ADP-ribose) polymerase family member 9)
- PLA1A (phospholipase A1 member A)
- PSG1 (pregnancy specific beta-1-glycoprotein 1)
- PSG3 (pregnancy specific beta-1-glycoprotein 3)
- PSG4 (pregnancy specific beta-1-glycoprotein 4)
- PSG6 (pregnancy specific beta-1-glycoprotein 6)
- PSG7 (pregnancy specific beta-1-glycoprotein 7)
- PSG8 (pregnancy specific beta-1-glycoprotein 8)
- PSG9 (pregnancy specific beta-1-glycoprotein 9)
- PSMB10 (proteasome 20S subunit beta 10)
- PSMB8 (proteasome 20S subunit beta 8)
- PSMB9 (proteasome 20S subunit beta 9)
- PYHIN1 (pyrin and HIN domain family member 1)
- SAMHD1 (SAM and HD domain containing deoxynucleoside triphosphate triphosphohydrolase 1)
- SOCS1 (suppressor of cytokine signaling 1)
- TAP2 (transporter 2, ATP binding cassette subfamily B member)
- TNFRSF1B (TNF receptor superfamily member 1B)
- TNFSF10 (TNF superfamily member 10)
- TRIM31 (tripartite motif containing 31)
- UBA7 (ubiquitin like modifier activating enzyme 7)
- UBE2L6 (ubiquitin conjugating enzyme E2 L6)
